GO term: alternative mRNA splicing, via spliceosome
Species: Danio rerio
Database: Gene Ontology annotations
Description: The process of generating multiple mRNA molecules from a given set of exons by differential use of exons from the primary transcript(s) to form multiple mature mRNAs that vary in their exon composition.
Identifier: GO:0000380
Synonyms: alternative nuclear mRNA splicing, via spliceosome
Parent terms: is a mRNA splicing, via spliceosome
Aspect: biological process
Evidence codes: IBA biological aspect of ancestor; IEA electronic annotation; IGI genetic interaction; IMP mutant phenotype; ISS sequence or structural similarity

Genes annotated directly (4):
- bcas2 (BCAS2 pre-mRNA processing factor): acts upstream of or within, IMP (has input mdm4) PMID:30482793
- hnrnpul1l (heterogeneous nuclear ribonucleoprotein U-like 1 like): acts upstream of or within, IGI with ZFIN:ZDB-GENO-221118-3 PMID:35325113 | involved in, IBA
- rsrc1 (arginine/serine-rich coiled-coil 1): involved in, IEA
- scnm1 (sodium channel modifier 1): involved in, ISS

Genes annotated directly: involved in, IBA (10):
clasrp, ddx17, ddx5, hnrnpua, hnrnpub, puf60a, puf60b, rbm17, sfswap, si:ch211-107m4.1
